Set: Golgi to endosome transport (GO:0006895)
Species: Drosophila melanogaster
Database: FlyEnrichr library GO Biological Process GeneRIF
Set type: genes linked to the term through PubMed papers that mention both

Genes (19):
- spdo (sanpodo)
- asrij (asrij)
- Rab11 (Rab11)
- crb (crumbs)
- Gga (Golgi-localized, gamma-adaptin ear containing, ARF binding protein)
- Lrrk (Leucine-rich repeat kinase)
- Pi4KIIalpha (Phosphatidylinositol 4-kinase II alpha)
- AP-1gamma (Adaptor Protein complex 1, gamma subunit)
- ema (endosomal maturation defective)
- serp (serpentine)
- Rab9 (Rab9)
- N (Notch)
- Snap29 (Synaptosomal-associated protein 29kDa)
- Afti (Aftiphilin)
- kay (kayak)
- lqfR (liquid facets-Related)
- Arf1 (ADP ribosylation factor 1)
- Hrs (Hepatocyte growth factor regulated tyrosine kinase substrate)
- Vps35 (Vacuolar protein sorting 35)
